Transcription factor: TCF7L1 (transcription factor 7 like 1) (part 2 of 4)
Species: Homo sapiens
Database: TFLink, small- and large-scale evidence

Targets, continued:
PPP1R3G, GOLGA8A, TIRAP, ARPC1A, ZC3H7B, SNTB1, VPS33A, FAM135B, BLTP3A, DLG1, PRPF39, SPARC, MSRB3, CAMK2G, ADSS1, TRIM46, NOVA1, PDE4C, OTUD1, SLC25A32, TRAV12-1, XRCC1, LCN12, TRAJ42, HR,
NF2, ERI2, DHRS1, N4BP2L1, DBF4, NIPAL3, MED18, SLC30A1, SLFN14, WDPCP, FKBP3, RRS1, PFKM, SCRT2, NDUFAF7, SLC38A7, ASCC1, ITSN2, ICA1, WDR86, CYP2U1, RPL32, GATA5, NAA20, CD79B,
ZNF219, MTERF3, ATP6V1E2, TMEM54, AP3S1, GLMN, NRSN1, PRDM10, WDR55, CR2, JADE3, ZXDC, JADE2, ZZZ3, ZCCHC2, USP36, SLC39A3, HSPD1, KIFBP, DVL2, CD63, TRIQK, FDFT1, MATN1, ADAM8,
TCP11L2, TLE2, LSM3, MYBL1, SLC66A1LP, GRAMD1C, FOXO3, DERA, NARS2, CIART, ENAH, PARP12, ALG10, ITPKA, SET, PDLIM3, ZNF75A, GDF2, NR1H2, PRKAR2B, GPS1, HNRNPUL2, MTCH2, NMRK1, DDX55,
SRC, PLK1, SCN7A, BECN1, CALHM1, ZNF784, SEMA3B, LRCOL1, JUN, CYFIP2, DARS1, CLTCL1, ESRP1, VGF, CSHL1, CCDC194, GARNL3, BORCS8, LINS1, ZFP14, HIRIP3, FBN3, NAPEPLD, CSDE1, NTM,
TXK, TSPAN16, ZNF609, SLC2A8, MUL1, EIF3D, DRC12, LRP11, SNX30, UBE2I, PPME1, HIBCH, CTSH, DENND3, IFI16, TMEM131, MON1B, ERBB2, RPL11, SPIB, NCAPH2, SNN, SGO1, FGFR1OP2, SBSN,
ACCS, FRMD6, XAF1, SAMTOR, TLE1, CLMB, IFRD1, B3GNT5, MAP3K21, RPS27, HOXC8, FOXO1, GPR82, CREB5, IL12RB1, EBPL, ITM2A, SERPINB1, PPP2R5B, RNH1, SIRPB2, SAP130, MATR3, SAV1, PRRT4,
LYRM2, TPK1, RUNX2, RPLP2, UPF3A, ZBED8L, ALOX15, EIF4A2, NPRL3, NR1H3, LRRC36, HID1, OPRL1, NRG2, STRBP, ZNF467, TAF10, CD300LF, MEX3D, TTC14, CLIP3, RELT, POLE, FCAMR, BORCS7-ASMT,
DNAJB14, PRDM15, RPS15A, P2RX7, PNCK, CCNF, TNNC1, KAT7, FAHD1, RASD1, MXRA8, ALOX5, UBE2R2, ARL4A, SLC29A3, CERKL, SOFU1, PSMB7, NOP58, YIPF2, POT1, NAALADL2, FSAF1, H2BC17, H2AZ1,
UTS2B, MAPKAPK5, STX4, POLR3G, GNG12, MYZAP, MRPL51, ZNF33B, APOM, SHISA5, DRAP1, EI24, MAJIN, CHKB-CPT1B, AP3S2, GEMIN4, THTPA, CGB7, RPUSD1, CPLANE1, CANX, UAP1L1, SORBS1, RNF138, PHTF2,
RNF24, CHD3, ACSL6, POLR1D, ZNF497, TMEM59L, PFKFB1, TRMT44, WDR83, PDLIM7, EWSR1, CECR2, PRRG2, DLK1, SETD2, NRXN1, CABLES1, CILK1, UCK1, C14orf39, EZH1, DNAJB2, ARHGDIA, GPC3, KATNIP,
NOAZFP, PLA2G4F, TASOR, N4BP2L2, HJURP, TTC7B, CYP4F22, RASIP1, STXBP3, NEMF, PROSER2, TRMT9B, PWWP2A, MS4A5, STMND1, SH3BP2, MACROD2, PRH1, FDX1, MMD, VIPR1, TRAF3IP2, PDCL, GLYR1, IGSF3,
PNRC1, ZNRF3, CALU, SPMAP2L, ENPP1, TNFAIP8, AGL, ZBP1, MTHFSD, SLC44A4, ADK, KIAA0753, POLD1, SP4, KCNK13, OGT, KNDC1, GJB3, CALCB, OXGR1, PLCB3, TWIST1, ZBTB26, HNF1B, MAGOH,
DCAF5, PPP4R3B, ZNF768, TOMM70, TIGD6, CGREF1, COA6, B3GNT6, ZNF19, VMAC, SH2D2A, DRG1, PRR3, CCDC86, XRN1, REEP1, CD72, NUDT7, TRMT11, SLC3A2, ETS1, FTCD, MIS18BP1, WDHD1, LRWD1,
ERO1A, LYPD6, RPS26, TRIM44, ANKRD30BL, RAB20, PAFAH1B1, TMEM141, BACH1, PIEZO2, PC, PIK3R5, AJAP1, VCP, PDE7A, MAF1, PCED1B, EFNA1, GPR6, ACTN1, SMCO4, PNPLA6, MPC1, ZNF410, TMED2,
H6PD, DNAI4, ABT1, ASTN2, ASDURF, STT3A, BDH1, KIF2C, HJV, LRP12, RBM42, S100A5, CMAS, ARPC4-TTLL3, FOSL2, PTTG1, EXOSC8, PRXL2C, ZNF646, GSTM1, WASHC2C, CENPS-CORT, LIME1, TMEM183A, CACNB4,
THYN1, DBNDD1, TAF11, NT5M, LBHD1, TATDN3, CUTC, CALR, RFWD3, GPR83, LTB, ARFGEF1, AP4S1, SMARCA5, RPA1, RUFY1, VPS37C, ARFGAP3, KLHL9, ZC3H10, FOLH1, POLR3C, WAS, ADAMTS2, C22orf23,
FAM163B, TTC8, IER5L, KCNH2, ZNF214, ALDOA, EXTL2, PPP2R5D, ZNF599, ANK1, CCDC170, KCTD2, SLC32A1, COL13A1, EDN1, NPTXR, PRICKLE1, CARS1, CLEC2L, C1orf56, ILDR2, ARL3, RIDA, TRIM11, HK3,
VDAC3, PSMD8, NETO2, ZZEF1, KIF27, PRR23A, RMP64, NET1, SH3GLB2, GRAMD1A, PINX1, CWC22, AVL9, MAP4K4, ARL5A, PGLYRP3, B3GALNT1, BCL7C, COL9A2, SLC50A1, ABLIM2, PIK3R1, ALG1, KIF21A, UBE2Q2,
RFX7, BLACE, MTHFD1, ATG4D, ANKRD12, MS4A3, TRPC1, TBL1XR1, KCNJ12, KIF1A, ZFP30, RIMS3, LATS2, PDCD1, SLX4IP, DYNLT2B, PALS2, ALPK1, ZNF684, NUDT15, RPH3A, PIF1, TATDN1, CNOT8, ZNF76,
GRHL1, REEP3, STUM, SCD, CHMP4A, MT1F, PFKP, FANCB, AFAP1L2, CLCC1, EPG5, HOMEZ, PDE4A, CHRM4, TTC9, STXBP2, DUSP5, ARIH2OS, LTF, DONSON, SLC10A3, CTDSPL, APLP2, DLAT, EVA1B,
CNST, FIP1L1, XK, RCAN3, HTATIP2, CACNA2D4, G0S2, MKI67, ZNF398, ZMIZ2, USHBP1, CEP290, MYO15A, FOXP2, NEK8, PAK6, CHEK1, R3HCC1, RGS3, CHMP4C, WIPF3, GLRB, NMB, NSG1, ZNF518B,
CLDN6, MAP4K1, MRPL15, PDLIM2, TNFAIP3, ZNF362, PHF12, SHISA2, EXOSC4, SELENOV, SEMA3D, TREML2, TRAJ33, ADCY7, DBR1, RNF40, ADGRE3, ZNF383, REST, MTFP1, MBD5, IFT46, AMPD2, ACYP1, LIPG,
SLA2, DIO3, B3GNT7, VWC2, ABCB10, ETNK1, CD244, TMED1, PPFIA4, SCYL1, YWHAB, RAD51AP2, TASP1, BPI, GRIK4, AMOTL2, SCARA3, SREBF1, SLC25A19, RESP18, CPNE8, VNN2, KREMEN1, TAB3, GPAA1,
LRRC8E, MRPL39, TBCCD1, MRPS5, H1-0, TTC39C, FBXL16, IWS1, CBX4, EMD, STRA6, TPM1, MCEMP1, TBC1D13, DDX51, MCCC2, DIP2C, ERCC3, MRPL48, TMA16, TRIM52, FICD, TMED4, EFCAB14, ITGA7,
SPTSSB, ABCC8, JOSD2, TATDN2, C10orf143, TUBA1B, CTBP2, SOAT2, VDAC1, HOXC4, KPNA5, SLC35G1, EN2, TNFRSF12A, AKR7A2, TUBB6, MIX23, BARHL2, NAB1, SOST, PRPF38B, CPSF3, NHERF2, HEATR1, CCNG2,
NAA16, SDC1, ATF6, TOMM6, TAB1, ORAI2, FLI1, MRM2, FFAR3, TMEM192, SPECC1L, ABHD5, THOC5, RB1, ASNSD1, ACAT1, IL23A, ZC3H14, CNNM4, RNASE7, CHAD, LSP1, UBR1, MPHOSPH9, SRPX,
GPR160, CHRNB2, PREPL, GCC2, FNDC10, MESD, ATF7-NPFF, PDE6D, PFN1, RTL10, HOXA5, C1orf210, DUSP8, ZKSCAN3, DLEC1, ZNF430, BNIP3L, CCDC116, SLC16A14, TEX10, ASIC1, MAPK1, XKR4, SLC12A1, CADM4,
ENPP3, DCBLD2, HOXB2, ARFIP1, NCAPD2, ZNF426, NFE2L3, MIGA1, GAB2, PLXDC2, RABEP2, MAST1, RPAIN, PHF19, WDR18, YY1, LEMD2, FOXO6, FAM111B, CFAP36, GTPBP6, RPL6, SHBG, SEC24D, NDUFA3,
HSD17B6, HAUS2, ANP32E, MCL1, ANO7, CHLSN, RABGAP1, SNRNP200, SLC39A1, GHITM, STAR, HEATR3, CAPRIN1, PSMG3, ZSCAN31, LYPD8, ESR2, DORIP1, USP14, TMEM42, DNAAF8, KLHL11, NSUN7, UFSP2, C8orf88,
TNNC2, NEK7, MTHFD1L, MYOCD, GHDC, HEXB, GPBP1, KIF4B, LYNX1, MORN1, SSB, TCAIM, ELF1, CMTR1, MTHFR, SNRPD1, TBC1D2B, PAK1, IBA57, FAM222B, BUD31, VPS72, TXNL4B, CDYL, GPR146,
TRIM28, ARHGEF35, SERTAD4, ZWINT, GLTP, NEUROG2, GTSF1, GLIPR1, HIBADH, ATXN7L3, SERPINB6, IFNAR1, C6orf141, ANKS1A, EAF2, HOXA9, SLC1A1, PCGF3, TPD52L2, MTA2, ZNF708, RMDN3, TAF12, ZNHIT6, LRCH4,
GPR141, SEC14L3, C2orf69, DDOST, BTBD2, TRAJ31, DYNLT4, PRICKLE4, SPSB1, CRLF3, CSNK1D, RHBDF2, DCP1A, GNL3, CLCA1, SLC35B2, DCAF1, PLCXD1, CA2, GDE1, DEGS2, GPRIN1, GDF5, ATP1A1, UBE2G2,
TRIOBP, CHIC2, ZNF136, C9orf85, RBAK, NR2C2AP, PIGU, PERCC1, PSMD9, POLR1B, MACO1, CATSPERT, KIF5A, INCA1, FMC1, IGLV3-9, RNF125, ABR, CCDC177, IGHV3-21, TMPRSS3, AUP1, HLA-DMA, ATG9A, CITED1,
ALG2, FBXL6, C8orf82, PLEKHG3, ZNF549, ORMDL1, DHX58, MUC20, AKAP1, ZNF605, FHL2, UBE2H, B4GALT7, TRGJ1, BIN2, FLT4, NKG7, DNA2, NDUFS1, RAB4B, ANKRD29, SPPL2A, CNPPD1, TMEM178B, MAZ,
GCFC2, CSTF1, IGSF9, MVK, SH3BP4, DDIT4L, FNBP4, YBX1, KDM7A, RASA3, ST8SIA1, DNAI1, TAS2R8, MUC2, TM2D3, GYS1, MTTP, DENND1A, MTUS2, KLHL21, WASF2, SEH1L, C2orf68, PGPEP1, PLXNB2,
FIBP, FOXJ3, PLA2G2D, C6orf120, PDE3A, UFC1, KDM1B, DEAF1, NFIC, MCOLN3, RTL8C, SMG6, COMMD2, FARP1, NAF1, SEPSECS, MRFAP1, REM1, RNASET2, ERICH6, STK11, API5, ZNF516, ECM2, DHRSX,
GNA12, C17orf107, ZC3HAV1, CCNE1, CD86, ENO1, RRP1B, DGCR8, USP19, PGAM5, UHRF2, MFHAS1, ARL15, TMEM126B, MEGF8, DDX50, CCT3, PITPNA, TMEM119, NPC1, FANCM, ADM5, CARNS1, UTRN, BHLHE23,
SLC19A1, SYTL1, FST, AP5B1, STK25, SLC25A38, METTL8, SOBP, NPAT, MAPRE1, GRIN2B, PKN2, CLPSL2, HHAT, LRAT, SLC2A6, ZNF133, BBS10, SLC31A2, CCNL1, ILRUN, TMEM268, IQSEC2, FBXO36, SHC3,
GXYLT1, CASTOR3P, HSD17B8, STMN1, NT5DC2, ATP12A, MYRIP, ANXA4, FRS2, CHEK2, MRTFB, PSD3, KRTAP4-9, VPS25, ZBTB7C, GNAT2, NXN, CZIB, RPS16, POLD3, DFFB, LDLR, DIRAS1, TRAJ35, CNPY3,
CPSF2, PRKCQ, EFCAB6, GPR17, COL14A1, UCKL1, RCBTB2, SACK1A, NUFIP1, PDGFRA, H2AC6, PGM1, TSPOAP1, FRAT2, ST6GALNAC3, DDX23, COASY, PPP1R35, SHISA3, FLT1, IRF4, EPM2A, NFKBIB, ZNF670, PSRC1,
CPOX, TXNL4A, QKI, IGLON5, CEP68, CDH15, KIF23, STRIP2, AKAP10, VIM, TAP2, TTC38, ACTR1A, LYRM1, KCNE4, CRB2, MSL3, PCNX4, OR10T2, DACT3, SFT2D1, EGLN2, LAMA5, NCMAP, PSMA1,
PIH1D2, ONECUT3, NBEA, PUS1, FUT7, ZC3HC1, TMEM94, F10, SKIL, SLC18A2, M6PR, FGF14, LRRC8B, PPIC, CILP, ALAS1, PDCL2, NDUFB10, TGFBR3L, BIRC3, STAMBPL1, DRD4, NAPRT, KCNK4, PSMA5,
SUMF1, SMAD2, MAP4K2, ANTXRL, BZW1, WRAP53, MGA, MAK16, EIF3H, PRPF19, RBL1, APAF1, POU2AF1, NR2F2, EIF6, MCU, MYBPH, NIPA1, RPL22L1, CIMIP2C, MRNIP, MRPL50, MTMR12, AEBP2, DLG2,
DYNC2LI1, TMEM170A, DMC1, NUF2, COPB2, POU4F2, MYO9B, DMTN, ATOSB, RPS6KA3, GPR149, SLC1A6, RBP5, MARK4, POM121, MARVELD1, PDIA5, SP140, CXorf58, PHB2, EPOP, KLF15, NGEF, RPL18, UBAP2L,
ESRRG, RNASEH2B, TEFM, P2RY14, CLPB, PTPN22, DCLRE1B, GATD1, NDUFC1, KIF3A, HOMER1, UFSP1, SLTM, RABL3, DIS3L, CYBC1, GPR62, AP3M2, SLC25A15, FSD2, SLFN11, PIERCE2, BNC1, LAGE3, AXIN1,
KREMEN2, RPS10-NUDT3, LBX2, NDRG4, USP7, SNRPB, IGSF8, TSPAN14, SEC22A, BCL6, COL4A6, HSD17B11, TMEM44, EPB41L1, RTBDN, TIE1, C18orf32, RTF2, NUP43, LRRC28, TREM1, GPC1, MAP3K14, HRH3, PFKFB3,
BRD3OS, TSPAN18, ZFR2, STEAP4, ZSCAN22, LRRIQ3, ZNF286A, CLMN, PSMB4, MSMO1, HSF4, ZDHHC5, TNK2, HPD, NRDC, NIN, CLASP1, PARD3, LMNA, LRRC4B, NUP210, TBC1D31, TRMT5, OGN, PKDCC,
ARPC4, C14orf93, FXR2, CIMIP4, TMEM143, NMU, POGZ, BEAN1, EPPK1, AREL1, FAF2, PDZD2, OCC1, UPK3B, AKIRIN2, ARAP2, F8, RAB39A, PDSS2, ZBTB37, SUSD4, CNBD2, HARS2, ALG12, TMEM200A,
USP42, MAML2, OXER1, CYP1A1, PRLHR, MIA3, CLP1, SIN3B, ZBBX, TEX30, GLUL, TVP23B, NICN1, NOTCH1, DSCC1, TSSK1B, LIPA, PKMYT1, TRPC4AP, PTTG1IP, ACSL5, SKA3, COX19, RASSF3, COL4A2,
EOMES, HES2, SIPA1L3, CDKN1A, KMT2E, ZMYM2, C19orf73, MAML1, TOP1, CLEC12A, TMEM184A, CCDC186, TSLIG3A, ALPL, ACOX2, CLDN3, ARHGEF17, TCF20, SHROOM3, NEIL2, WDR62, FZD7, NTAN1, RGMA, NAA35,
MRPS22, THAP10, CDC7, GGA2, STAT3, DBN1, CBX3, CRLF1, PDXP, TOR1AIP1, FBXO2, PROCR, PLEKHO2, GNG14, PCDHGA3, THAP5, EPN3, SCAF1, CCNY, HEY2, TOB1, MZB1, SRSF2, PCBD2, KPNB1,
EMID1, ARMC8, SH2B2, ESPN, RNF6, CRIM1, COX6A1, ERCC6L2, TRMT10A, OLIG1, FAM135A, PRRX1, MYOM2, RSPH14, KLF6, SOX8, ALDH9A1, SLC4A9, NCKAP1L, RPIA, PPA1, KIF2A, CCDC7, MAPKBP1, RTN1,
TMEM98, MYL3, MKRN3, ITPK1, DCTN2, JAK2, AK1, TMEM232, NEK9, CLIP1, PCM1, SLC25A17, ZBTB17, APP, RPA3, LIN54, TRMT13, STX17, BCL2L13, ZNF823, SLC16A10, EIF3G, CD46, HSPB9, PNPT1,
DTYMK, SKA1, CRACR2A, P2RX1, IL18RAP, TRIM9, NBPF12, WDR83OS, EPDR1, IGFLR1, ZNF594, GLE1, SF3B6, ANKRD40, ITPKC, CHST13, NAPB, PDCL3, ZBTB3, S100A10, NDUFB1, BBS12, USP9X, IKZF3, ACVR2B,
SH2D4B, RASA4, ZNF503, ZNF319, CELF5, LRRC45, REX1BD, PCSK6, CFDP1, HAVCR2, EPB41L4B, RNF41, HIPK3, IRF2BP2, LRP5L, MEPCE, SLC39A8, DHX8, VTI1B, MBTPS1, POP1, LMTK1, SYNPR, CD14, MAP4K5,
MAFK, NOD1, DECR2, HEY1, CSNK1E, NUP107, OTUD6B, TPMT, RRM2, HCRTR1, ZNF316, PAGR1, RBBP9, NDST3, MYL9, DNAJC6, RAB3D, FOXQ1, VTA1, AKR1E2, ZFP82, PLEKHM3, SERINC3, C17orf67, AP5S1,
ATG16L1, TMEM258, LIM2, ZBTB44, PPP1R13B, RFX8, NME1, SH3BP1, FBXO6, CYP27C1, MRPS10, FAT1, ADNP2, ZKSCAN2, USP47, PITPNM2, RCC1L, CENPU, ZFHX2, GLMP, TMEM171, IPO4, ELMO1, GGPS1, ADGRF1,
ADGRF3, ATP6V0E1, SMO, NBPF19, GRB14, PNPLA7, NCOA7, HDLBP, NFE2L1, RAD23B, SGK1, TRIM6, SNRPG, WDR19, ELAPOR2, CTDP1, UTP23, DDX47, DNAJC21, ADAM19, AP5M1, IFRD2, TNRC18, ORC5, CST7,
KCNQ1, SAP18, GGA1, PAM, SRP14, MAGEE1, NKX6-2, SPEF1, RPAP1, HTT, HAPLN1, MCM5, SMU1, MARCHF4, POLR3F, AAAS, ATPAF2, UBA52, TRMO, PCDH1, COG8, GLDN, DOK2, ALG9, PMS2,
FSCN1, SPTLC2, FEZ2, ORC2, ADIPOR1, RNF20, KCNJ3, C8orf58, MOB3B, CBL, IL5RA, TENT4B, UBP1, CLIC2, NAA38, KIFC1, CORO2A, SYNGR1, MRPL19, TMEM9, LRP2, SPTBN1, ZCWPW2, PIM2, MBNL3,
ZNF680, SPG11, PAPSS1, POLK, INTS3, ZNF236, EVC, KHDRBS1, EFHC1, PER2, RPS4X, VASH1, RARS1, ZAR1L, INTS7, GOLGB1, INF2, GAPVD1, VOPP1, ARL6IP4, VPS33B, PHF13, GLYCTK, WDFY1, POLR2M,
PCID2, CD27, RIOX1, PTGR1, MDK, UBTD2, ADHFE1, HENMT1, MIF, TROAP, CAV2, SKP1, ZBTB38, GPR183, SPHK2, PIK3C2A, SLIRP, MEX3B, SLC35B1, GNAI2, CDKL2, MAP4K3, SLAIN1, PPP1R37, MYL6,
PPP1R42, VPS26C, CYRIB, NBR1, CPNE4, FAM120AOS, ITGA2B, PPA2, CDIPT, RDH10, SSH3, YJU2B, ZNF692, MTG1, INTS5, SPINDOC, PRKAG2, CHRND, PABPN1, BLOC1S4, TRAP1, UBE2K, CDH24, DHX29, KDM5B,
SPC24, RPL7A, MIDEAS, ZNF181, PTGIR, C1orf159, DIS3L2, SHISA8, GDI1, HBEGF, SLC43A2, C19orf12, ARC, BRI3, DCTD, MED26, COL7A1, SLC38A12, ARHGEF12, CNR1, MAN1A1, NAP1L1, SPICE1, EHMT2, PTH1R,
PACRGL, STK26, TSC2, B3GNT4, C2CD2, ITPKB, DYRK4, KIFAP3, CD300H, HPDL, AZIN2, VEGFC, NUDT4B, SGSH, HCFC2, HSPA2, RYR3, MRTO4, RNF38, KCTD11, MYO10, ZBTB33, DGAT2, PRPF40A, GTF3C1,
MCUR1, ATP5F1E, RORA, KBTBD6, RBBP8, RPUSD3, CYP2W1, DYNC1I2, BOLA1, PHAX, TPSG1, HAS1, IRGM, PTP4A3, SH3GL2, MRPL10, RNASE11, PPAT, IDS, BCAR3, ABL1, TMEM154, KRR1, SEL1L3, GRPEL2,
MAP2, TTC9C, SYT8, DENND2A, DDHD2, ZNF320, LY75, SLC24A4, HPS6, RAB21, RAMP1, JTB, MSTO1, IL6R, RPL3L, GARIN5A, SCRT1, TMEM132C, CTF1, BCL9L, SUB1, FXN, DOK3, HSH2D, MED20,
PIP4P1, TUBB8, MAD2L2, ZP3, ADGRD1, DERPC, MND1, CPS1, FAM13B, ANKS1B, FBXO42, NUBP1, RAB11B, QPCT, VAPB, MTREX, YWHAH, HRCT1, CCL28, OSBPL10, HEXIM1, FBXO27, CHPF, FBXO46, THOC7,
SPI1, RARA, PTCD2, UGGT1, SLC18B1, TLE4, AGAP3, DHRS3, PLEKHG2, NSD2, JAKMIP2, LMX1B, HNRNPDL, TCERG1L, POLR3GL, MORN3, ACAD8, AP3D1, FASTKD1, SRI, SNRPD3, CLEC10A, SLC25A48, YPEL1, VMA12,
PGGT1B, FUCA2, MRPS14, SLC25A14, MBD2, EEF1E1-BLOC1S5, PPIL6, TUBA8, LRP1, C4orf46, XPC, PTPN2, RASGRP2, PPP1R3E, SLC7A9, RAD21, SHANK3, LAMB3, MVB12A, PLD1, ATG7, RFXANK, VAMP2, PRKCSH, ESS2,
ATF4, SMAD7, CACNB3, CKAP2, STMP1, ZDHHC20, C1orf35, STIL, ZNF862, DPY19L1, SNTA1, PLK5, TBC1D22B, COX10, APCDD1, INSIG1, GDPD2, LRP10, FAM32A, ZNF780A, SEC14L1, TSPAN12, TRIM65, SLC24A3, CCDC63,
EXD3, C1QBP, LRRC24, TIMP2, CLCN3, SDK2, ZNF580, MX2, NEDD8, CCL15-CCL14, EMG1, ATP6V1G2-DDX39B, DNMT3B, TRAJ41, CDCA2, TAF8, SLC29A2, SCYL2, TOP6BL, GADL1, VPS11, ZNF747, ELSPBP1, LYG2, SLF1,
DYSF, CIRSR, PURB, CCDC62, NGRN, NPHP1, MAP3K9, RTCB, MILR1, INO80, PPM1H, DENND6A, WSCD2, COA5, FNTB, PTGFRN, CCDC192, TOGARAM1, CEP72, CACNG7, PADI2, CLYBL, BCAN, CLTA, C6orf52,
GABBR2, LKAAEAR1, PTPN7, UQCRC1, PIGK, GDF15, PLPP6, GINS4, DENND1B, ZNF785, FBP1, DNASE2, ANKRD49, TMEM63B, ATPSCKMT, CPVL, TMEM255B, NPAS3, IKBIP, TSEN2, RGS16, PPP5D1P, MLLT11, ZNF501, TACR2,
PAIP1, RANBP2, TMSB10, STOM, FABP3, TRPS1, USP48, FABP5, CCDC107, EFHC2, IFNLR1, BOLA3, PLP2, TLCD3A, SLC15A4, TXNDC11, SACK1D, CCDC85C, ARFIP2, CRNKL1, RAB9B, ZFR, CDADC1, IKZF1, SNAPC2,
GINM1, SLC39A4, PRDM8, GTF2E2, QRSL1, GOT2, NATD1, IL21R, KIAA0586, HAPLN4, NUP155, ZGPAT, ACAA1, TWSG1, BABAM1, PGM3, CLDN1, ARHGEF3, ARMCX5, SEC22B, PLEKHA8, GIPC1, FKBP10, PARVG, DGCR2,
HIVEP3, CNTD1, FAM3A, CSTPP1, GADD45A, OPRK1, RBM28, ENTPD7, HOXB9, RNF186, SLC25A33, CD52, ZNF268, LLGL1, KIAA1671, NRBF2, ASTL, ZNF382, MARCKSL1, FOXK2, ZMYM5, UBC, IPO11, ENTREP3, ADGRG6,
SPAG9, SPTB, EPHA3, BUD13, MAST3, FLT3, OR52K1, FGF8, GALT, DOHH, SLC60A2, SMC2, HNRNPA3, L3HYPDH, RAET1L, FAM53B, RASL11A, PPP1R10, TTLL12, USP2, KIF3B, PHOSPHO1, BICD2, ABHD15, SARS2,
TPO, SPMIP5, TLR5, ZNF718, NR1D1, SPESP1, ST3GAL6, PPM1D, CUL3, GNA11, FREM3, ICAM2, B4GALNT1, BIVM, SPTAN1, CALHM2, DUSP14, CLUH, CTDSP1, MTMR8, SH3GL1, PPM1G, ENKUR, PTK6, GLIS3,
POLR3D, ZNF431, PSG4, ESRP2, RETN, CKS2, IRGQ, EFR3A, DCUN1D1, SLC41A2, SLC35E3, RASA1, WDR3, GPC5, ZNF572, HECTD1, PPP3R1, PSMB1, AGBL2, MAN1B1, CC2D1B, USP3, SIDT2, APOL4, DHCR7,
RAB2B, MAML3, ARHGAP45, PCNT, EIF4E, ATR, LY6K, CCHCR1, WDR6, STAMBP, SLC12A7, LIMD1, CARD19, PSMD5, COX11, IGLV4-69, EFNB1, FZD1, NAA30, MYLK, MINDY3, HLCS, CD300C, ZNF148, TMEM106B,
SERHL2, C3orf52, SCML4, CHCHD2, TEX36, ZNF593, INA, YBEY, TANGO6, DLX6, TRMT61B, VMA21, TIMM21, PSMB8, BCL9, ZNF442, KRAS, VPS8, SLC35B3, PCGF6, ZNHIT1, NECTIN2, ARL6IP5, NOL8, AMD1,
POLE4, CFAP53, LIMD2, H2AC21, TM9SF3, SNX3, DLGAP5, CC2D2B, MMUT, NAA10, SYN1, CUL7, IL11RA, FCHSD1, NT5E, FBXO16, PEX6, GPD2, S100A1, LPIN3, SPATS2L, XPO5, SCX, CCDC59, TRAV5,
NSMCE3, SUMO4, DUSP6, ZNF506, RAD51, MARCHF2, LAS1L, ANTXR1, ARID2, HAUS1, CAVIN3, SECISBP2, PPM1E, TRNP1, KCNJ5, ORAI1, MRPL32, TOR1A, KHDC4, TSEN34, KIF26A, THRAP3, CRABP2, LANCL1, SSR1,
FTSJ3, RPF1, ZNF691, PLEKHA2, EVI5, NUCKS1, SLC25A37, YIPF1, TIMMDC1, WLS, SLC35A1, ATP23, GDNF, RBP1, PSMD12, UGCG, CDKN1C, RAB33A, INPP5D, ECD, LRRIQ4, NUDCD2, CASC3, DXO, IDH3A,
ZBTB20, VDR, PTPN21, DAO, RAVER2, FKBP8, CFL1, SFT2D3, SLC25A10, PCDHAC1, HSPB6, LCN6, PQBP1, KIAA0319L, UMODL1, TAFA3, HNF4G, AP4M1, PLAAT1, COX8A, PRKAR1B, F5, SLC12A4, PPP1R9B, SNTG1,
DCUN1D3, CFAP97, TRA2A, PA2G4, PCDHA10, PALM, HMG20A, CFAP20, SELENOH, EDF1, CCDC34, ERCC1, BRWD3, SULT1A2, SNAPC5, CACNG4, NAT8, INTS8, C1QTNF6, FAM13A, UBXN1, OVOL1, INAFM1, ABCB8, IPPK,
NUP214, AHRR, ZBTB48, DDX25, DOCK2, PFKFB4, LASP1NB, L3MBTL2, RAB5B, RHCG, ZNF524, AMACR, ODF2L, WDR38, IGKC, GUK1, ARHGAP5, SNX18, C2orf72, OPN3, GGT1, TMED8, SETDB1, USP38, SVBP,
SUDS3, NAGA, SRFBP1, MAPK9, ENG, MET, RGS10, PHOSPHO2, SENP6, SMIM35, KIAA0319, TPST2, SPRING, PSMD6, KRTDAP, ANKH, HEMK2, EIF2B2, CPNE3, TFE3, CDK10, CHST7, CFAP97D2, DNAJB5, BCL7A,
CRK, STIMATE-MUSTN1, DHX36, PHLDA1, ZNF333, FBXO5, GNPDA2, GATAD2A, EFCAB12, RAI14, SPEF2, RPL35, PCNP, PSME2, TMEM181, LRRC25, GLI4, FOXRED1, MAGOHB, ELMOD3, ALDH3A2, LIN9, CIMIP6, LDHB, MANEAL,
PANK3, ZPBP2, OR9A4, SLC27A6, IGHV3-23, SRM, PHF6, REXO4, BAZ1B, ANKRD28, SEMA3F, RAG1, LRRC34, ST20, IKZF2, ATP6V1D, MUTYH, CCT5, ZNF512B, SNX10, CCN1, ECT2, SH2D5, B3GLCT, AHNAK2,
FADS2, KIRREL3, GART, DZIP1, SLC71A2, TEX2, PRR36, TNFRSF13B, MCCC1, TBC1D8, PPP1R3F, C18orf54, KATNAL2, INTS4, SEMA4G, KDSR, WDR44, GNL1, AHDC1, EPHX3, ATRAID, JAK3, SMARCE1, TMEM271, WNT10A,
MMP24OS, AFG2B, USP8, FAIM, HMGA2, RAB14, SIPA1L1, ZNF480, BIRC6, ESYT3, PTS, DNALI1, PALD1, LURAP1L, CHML, HAP1, PJA1, NMT2, MAPK8IP2, CD2BP2, CDKL4, STPG2, GPC4, KLHL28, UBASH3B,
MEMO1, COL15A1, COMT, LRRC37A3, SYDE2, LYPD6B, CLEC7A, PDHX, UBE2D2, SAMD15, MTPN, MAFB, VPS36, HMGCL, DIAPH2, PDP1, CACUL1, FCF1, MSMP, PPP2R3C, ALDH1A3, KLLN, HTR6, PGP, MRPL34,
LOC730098, ORAI3, NAPSA, C17orf100, CFP, TNPO2, NEXN, CCR5, MTMR3, CDK19, UMAD1, RNF2, KATNBL1, OFD1, INHA, RAB3GAP2, RTL5, SPATA6, PFDN4, SPOPL, CNTNAP1, PEPD, SH2D6, MICU3, NDUFV2,
FCHO2, CCDC180, PGM2L1, ZNF668, SIPA1L2, PRMT3, DACT1, LEF1, ALMS1, NT5DC1, DDR2, RAB18, MAPK12, IRX5, RASGRP1, TGIF2-RAB5IF, CDCA3, TMEM205, EIF4EBP3, SLC2A12, TNS3, TMEM234, NFXL1, NRIP1, ZFP69,
CEACAM21, HMSD, CD24, KCNK3, DPY19L3, MLLT10, PSMA3, DNM1, CRLS1, LAX1, GRB7, MDM4, CELF2, OPCML, STYXL2, PRRT3, TESK1, P2RX2, ANKRD35, UGT8, NME4, YIPF3, CHAC1, MFSD1, RNF167,
SAMD14, TPD52, CCND1, KCNC1, PCYOX1, PWP2, DFFA, UNC45A, UXT, USP16, LARS2, BRMS1L, PPEF1, ABLIM3, MXI1, PUS10, ZNF598, GFER, WNT10B, EEA1, CALCRL, ARHGAP44, PTPRA, RBM4, DEUP1,
CBLL1, FAM91A1, CAPN1, PPIH, MBP, BLOC1S1, IKBKB, ESYT1, WDR20, CARMIL3, ELAVL1, USP54, PPTC7, RAMAC, CTU2, OIP5, RESF1, GIGYF2, FHL3, MCM3AP, SARS1, CD109, KLHL20, KIF3C, IQANK1,
ZBTB35, MATCAP1, NOL3, C2CD4C, ZNF70, TBL1X, SYN2, ATAD2, STX8, SLC5A5, RBM38, ABHD14A-ACY1, MAP3K11, HAMP, SMPD4, SP3, ADM, HOXA10, COL1A2, GLT8D2, TP53, ELP4, ITPR1, TBC1D2, XRCC2,
FNDC11, PIGO, STK32B, NANOS2, STIP1, MBLAC1, CARS2, FZD9, NUP153, FBXL19, LINC03040, SHANK2, FAM20C, PPP1R3C, ITGAE, DAPP1, MAP3K20, ZNF335, NSUN4, CCT8, GRSF1, NPR1, DBNL, SHPRH, GAB3,
TRAJ28, KSR2, KNTC1, PRR7, TAF3, PNP, PDCD2L, IL18R1, ANKRD24, BRD1, LCN15, CCDC110, PLCH1, SELENOI, SYT12, ACTRT3, ATXN3, RAD50, WDR87, SPIDR, HOXC9, TRBJ2-4, KCNK12, DNAAF5, BCR,
LIFR, CCNB2, MNAT1, TMA7, ANKRD44, ZNF721, NID1, NRN1, IMMP2L, ANKRD22, AMBRA1, KLHL3, PSCA, BRIX1, TCN2, ELOVL5, COQ7, TTPAL, PDZD4, BLOC1S5, SNF8, THOC2, RIBC2, DAPK3, TM4SF19,
PARP9, ARAP1, NUP37, TRAM2, QPCTL, SLC8B1, NAMPT, RNF13, CAGE1, BLOC1S3, JRKL, FZR1, STXBP5, DMAC2, MED14, SLC22A23, ACTR8, ZNF507, YIPF5, GINS1, POM121C, RLF, SENP8, POLH, TLX2,
EMP2, UBE2G1, ABHD12, MRPL12, NQO2, CHD5, BICRA, NOPCHAP1, DRG2, SRP54, TRAJ47, POP7, FTSJ1, INKA2, DUSP4, KDELR2, CNRIP1, EYA4, SEC13, ATP6V1A, TAF2, TEX35, TMEM105, CD82, SBNO1,
SZT2, RASAL1, WWC1, CFAP70, SIAH2, MACROH2A2, KHDC1, CSNK1A1, ATP8B1, PUSL1, IL4I1, ZNF805, PRDX4, STON1, HOXC6, TSPYL5, INTS2, PTGR3, HSPBP1, SCN8A, ITGB8, UBE3D, SLC6A20, NFS1, SNX9,
RAB25, YARS1, FAM110C, F11R, PALB2, ST6GALNAC4, PPRC1, PPP4R3A, RNF224, ZNF227, AR, ZMYND8, CCNB1, DNPH1, ATXN7L2, INIP, NOX4, FN1, SAA1, RUVBL2, ERRFI1, CRMP1, NPAS1, KCNG3, RUSF1,
FNDC4, TCF7L2, CALCOCO2, TRADD, CDNF, TEX261, PHLDB2, HHATL, TANGO2, PPIA, C9orf72, LYST, ZNF222, VPS50, SH3BGRL2, FBXO48, CYB561, LEPROTL1, CDH17, PHKA2, SYNDIG1L, SPINK4, USB1, KCTD15, PRKCH,
PPP3CA, SERINC4, TMPO, MAGI3, TSC1, SCARA5, RPS7, IFFO1, CIP2A, SETDB2, DUSP12, CCR4, FHIP2B, SMAD6, RPL21, SATB1, LCORL, CHD9, KCNQ4, ETV7, IKBKE, CAPN14, ABHD3, CORO1A, PRIMA1,
SOS1, INPP5B, IDH2, SLC12A3, ITGA6, PAK2, OTOP2, NLRC5, RSAD1, PPCS, STAT6, RUSC2, CCDC136, SPTLC1, HSCB, PKN1, CS, HDAC7, CRHR1, AFTPH, XYLT1, EPC1, ENSA, CPLANE2, APOLD1,
ACBD3, FIS1, SUGP1, ARF3, SPTY2D1, NAB2, NDUFAF8, TULP3, SOD2, EGR3, HRH1, FN3K, MYG1, ERO1B, BHLHA15, NDUFA7, ADAM10, TRIM41, ZUP1, POTEJ, CLSPN, TRAJ10, HLA-DMB, SLC2A1, ARHGEF2,
RANBP9, CCR10, WDCP, PRLH, RBM6, TIGD2, MRPL18, CRYBG1, FOXN4, D2HGDH, ZNF365, DAAM1, ADORA2B, RGS2, NOP16, ENKD1, FOXP4, PSMF1, NECAB2, IGFBP7, C8orf44, PKN3, CYBA, TMBIM6, IQCK,
TP53INP1, CDS1, SLC2A4, AHCY, SPINT2, MARCHF6, SLC4A3, NBPF26, KIF20B, CNGB1, DNAH10, QRICH1, CARD10, MIP, LARGE2, ARHGAP32, DCAF10, ARHGAP11A, ATP2B1, PAF1, ZKSCAN1, MBOAT4, TBCC, APBB1, MBTD1,
NUS1, PPP1R11, DST, ASPH, DPF1, NDRG2, PHB1, NDC80, YBX2, AGFG1, CHRM3, CDK5R2, SCRN3, ZNF254, MRPS27, ARMC2, TMEM14C, CIZ1, VAMP7, XPR1, KLF10, IL17RC, PRSS3, CERK, PARD6B,
RCCD1, RHBDD2, GMNN, ABCC5, LRRC10B, TMEM272, CA14, FOXC1, APMAP, TRAPPC14, NDE1, RPS6KA6, SH3BGRL3, HELB, JARID2, CNTRL, PFKL, SRSF3, INS, CRELD1, TAOK3, CPXM1, SEPTIN4, TFPT, MTMR11,
AKAP13, TDRD10, LRRC46, RBIS, ZDHHC12, HAGH, MED13, BRD8, NKX3-1, TGM6, KCNK9, LRRC27, CCDC87, BFAR, ANKRD6, RNMT, VIRMA, TMEM33, NREP, ENDOG, TMC5, GPR153, KLHDC2, SEC11A, GLRX5,
WDR45, TENM3, APBA3, WDSUB1, YTHDC2, GNMT, AP1S2, ASB2, PLA2G12A, ZNF48, TCTN3, ZNF761, TYSND1, MELTF, SETD7, UBE2W, CYB561D2, TTC21A, NUDT1, GNL2, POLR1A, ZFP90, PARS2, SLC38A2, PRKCD,
ADORA2A, BCL2L11, CFAP68, ERVK3-1, C2CD5, SMC1A, ZBTB42, TYRO3, KLHDC8A, RCC2, FBXL18, LRRC9, CRYGS, NUDCD1, P4HA3, PSMC3, UBOX5, SECISBP2L, FHIT, TRIM8, RNF103, PDGFD, VAMP5, PCCA, TACO1,
SH3RF3, DDX39A, ADAM28, PRKACA, SIGLEC6, CENATAC, NOL4L, RUNX3, MAP7, DNAJB8, SELENOW, KCNC3, SLC38A9, ARL1, SND1, SNCAIP, TMEM250, TAF1B, SIGIRR, JKAMP, TREX2, HOXA7, ACTA2, NUDCD3, CTHRC1,
CDHR3, NDUFAF3, OSCP1, UQCRH, MFF, TPBG, SYPL1, RAB31, SPACA5, TIMM10B, SEPTIN11, CAMK4, EXT2, FSIP1, SNX22, UBXN2A, ITK, MPP1, NDUFA9, THBS1, PARP10, TMEM161B, CDH23, ITIH4, E2F8,
ADRA2B, MAP1B, PARVA, ZNF444, TK2, KCTD13, PPP1R12C, HS3ST6, HPRT1, PTPRCAP, OBSCN-AS1, COQ4, CFAP69, NSMAF, IQCE, MRPL17, ANK3, PAPOLG, G2E3, TAB2, GFM2, CNN1, CST9L, CCDC122, PIEZO1,
TUSC2, UTP6, METAP1D, IPO8, DCLK1, STK4, KIF14, AFAP1L1, TARDBP, TTC31, SCARF2, DCTN6, ARMC5, SYNE1, MAL, PRR34, UNC93B1, DYNC1LI1, KAT14, MGAT5B, NFKBIL1, ISOC1, ALDH3B1, DENND5A, PPIL3,
PSMC6, SCN5A, CLSTN1, HIP1R, ACKR5, LYAR, GALK2, TRUB1, TXNIP, KIF13B, RBM8A, SELENOF, SIRAL1, ZBTB21, MRPL45, SMARCA4, N4BP3, CGGBP1, MAP1S, DAXX, ARPP21, ECHS1, P4HB, TBCE, MARCHF7,
MCPH1, PEX14, STK17A, COPB1, NR6A1, SPAG5, ASB1, PCNX3, DERL1, FAM3D, TMEM163, VPREB3, WNT1, RNF152, CHN1, BIRC7, CCDC13, UBE4A, ESAM, GPR63, SUMO1, UBXN10, TCL1A, HAT1, BAX,
UNC13A, PRAG1, SSPN, TECPR2, PSME3IP1, SLCO2B1, CDR2L, FOXL2, PEX3, SLC9A7, MAN2A1, HLA-DPB1, HEXD, ADGRB2, TMEM167B, UBE2A, PRKAR1A, GLRA3, ATP11B, KRT79, DHX15, ZNF473, BAG1, IPO13, PTGR2,
FASTKD3, TIGD5, FANCA, GDAP2, PML, LAMC1, STOML2, ZFYVE21, ARMH1, C1orf232, IL12RB2, HMGN3, PRMT9, PSTPIP1, CCDC169, EHBP1, THNSL1, NEK1, PYURF, USP24, GOLGA7, EPHB2, FAM50A, AXL, COPG1,
TRAJ32, ITPRIPL1, GTF2B, SORBS3, CLN3, CDC42BPA, ZNG1C, MLYCD, RIOX2, GTF2H2C, POFUT4, KCNMA1, GAS2L1, C1orf74, POGLUT1, FZD6, PEX19, ARL2BP, MTIF2, ACOT9, NXPH3, ZSCAN12, SPATA13, CCDC18, LRRC74B,
HERC4, NCAPD3, IKZF5, USP6NL, ITGB7, CCDC78, NCAM1, MNS1, APH1B, TBC1D32, UBAP1, SYAP1, IFT22, MED15, TMOD1, PDAP1, ZNF527, DRD1, KLK2, THOP1, TMEM91, KMT2C, PRPF38A, TSEN54, VSIG10,
TIPIN, PXT1, ZSCAN1, RNF220, ZNF607, ABCA5, JPH3, TDG, KAT6B, SSU72, VCPKMT, SOWAHD, ACSF3, NCOA6, TERT, RASD2, NSUN6, MYO5B, NAV3, ATP8B4, ATF7, MYO1C, CACNA1C, BLTP1, ELOC,
INPP5A, COPZ2, AOPEP, RASSF4, BORA, ERI1, GFI1B, TSGA10, SAXO6, PCDH10, AGMAT, NDUFA13, HUS1, ILKAP, IFT25, RNF39, SCYGR10, GNA15, TSLP, SAP30L, CIB1, CARD11, TMEM150C, NRBP1, PIPOX,
TUBA4B, CACYBP, SNX11, RPS19, STK10, TMEM182, CKAP2L, WDR54, LSM11, TRPV2, RNF214, ATF1, NBEAL1, FIZ1, PRNP, SPSB3, PXYLP1, NLRP14, ZNF404, TRIM22, PDCD6, ORC3, CEP55, CCP110, DNAJC11,
CCDC28B, ATP9B, BSN, SLCO4A1, CRTC1, LSR, ZFP36, CTDNEP1, PNMA1, TNFRSF11A, KHSRP, EML6, MUC5AC, NAT14, AGPAT5, SPC25, ARHGEF11, CNTNAP3C, UBE2J1, CATSPERG, ANAPC7, SCN1B, CDH7, JMJD1C, DPP3,
CFAP77, METTL1, WASL, VASP, SLC44A2, SORD, PTPRK, MMD2, MDP1, PAK4, PLD6, NYX, POPDC1, IGLV2-33, HUWE1, CNIH1, CEP78, INTS15, CAP1, PRF1, ZFP28, CTTN, LRRC59, STUB1, GOPC,
CCDC12, MOV10L1, CNP, SDK1, BBOF1, DDX3X, ZACN, NAALADL1, POMP, NR2C1, SNX4, H2BC15, TTC7A, BCL7B, ELP6, DNTTIP2, BNC2, FAAH, TRIM24, CACNA1G, KANK3, RICTOR, CLIC3, DVL1, CRPPA
